histone H4K20me2 reader activity
Gallus gallus, Gene Ontology annotations

A histone reader that recognizes a histone H4 dimethylated at lysine 20.

Identifier: GO:0140005
Parent terms: is a histone H4 reader activity
Aspect: molecular function
Evidence codes: IBA biological aspect of ancestor; IEA electronic annotation; ISS sequence or structural similarity

Genes annotated directly (5):
- KDM4A (lysine demethylase 4A): enables, IEA
- L3MBTL1 (L3MBTL histone methyl-lysine binding protein 1): enables, ISS
- L3MBTL2 (L3MBTL histone methyl-lysine binding protein 2): enables, IEA
- TP53BP1 (tumor protein p53 binding protein 1): enables, IBA; IEA
- TTLL12 (tubulin tyrosine ligase like 12): enables, IEA
